# female reproductive system disorder

Organism: Homo sapiens
Source: GenCC gene-disease validity submissions

Genes (1):
- HOXA10 (homeobox A10): limited (autosomal dominant, Ambry Genetics)

Identifier: MONDO:0002263
